# BRD3 (bromodomain containing 3) (part 1 of 7)

Organism: Homo sapiens
Source: GTRD 20.06
Method: at least one ChIP-seq meta-cluster of the factor in the promoter, -1000 to +100 bp from the transcription start site

Bound genes (18314):
DUSP14, NSUN6, Z82244.2, RFC4, EXD2, THOC1, LUC7L3, CD47, MIR3926-2, IQSEC2, ZNF408, GLT8D1, RBM6, CDC26, MIGA2, CATSPER2P1, TTC39A, ENSG00000266604, POLA1, SOCS5, ESYT1, NAGPA, VCP, WT1, MRS2,
THBS4, COSMOC, ENSG00000259353, PIK3R3, RACGAP1, TBC1D16, ENSG00000267261, VAV3-AS1, MRPL22, ENTPD5, ETFRF1, C14orf93, ENSG00000270344, SLC16A6, H2AZ2-DT, DNAI7, CDCA7, ANAPC11, DPH2, JAK2, MIR6070, STUB1-DT, LOC105370941, DAP, ZNF624,
HTR1D, ADAMTSL1, ZNF415, SLC6A11, LRRC57, FIGNL1, SNORD12, FICD, FBXL4, TBCB, ARHGEF16, RNA5SP155, RALB, MIR22HG, PDCD1LG2, POLG-DT, ENSG00000274430, COPB2, EIF3E, KIF22, NUP50, RNASET2, SYTL2, PRKCH-AS1, TTLL6,
MYC, ACRBP, ENSG00000259053, CKMT2-AS1, CCDC142, MTRF1, MIR31HG, RNU6-919P, RAB24, AP001107.5, VPS51, ENSG00000279744, RN7SKP276, GATAD1, ARHGAP32, TERC, ZFP62, SGSH, EML2, HSD17B1-AS1, TMX1, ENSG00000267858, GRK2, LINC01348, MPV17L2,
TBC1D31, LARGE1-AS1, DDR1, KDF1, MEGF8, KAT6A, GLYR1, RELL1, EDEM1, MOCS1, ENSG00000227508, TMEM14C, MIR200CHG, ERICH1, COX19, UCK2, SCAF8, POU5F1, CLK4, RAP2C-AS1, ENSG00000259003, CD82, KLF16, ENSG00000256966, SYNGR1,
AL162497.1, LINC02172, TADA2B, CACNA2D1, ENSG00000242531, RCBTB2, AC118658.1, ZNF382, TULP3, KCMF1, BTRC, HSD17B8, MMD, NDFIP2, ZNF585B, PGBD1, SLC25A3, TXNIP, SRA1, PRC1, PRKAA1, MRPS35, PITHD1, BBS4, PLEKHO1,
C2orf72, MYO19, PSMD10, ICMT, AC008443.4, CD58, ZNF606, H2AC25, AC023906.2, MYL5, ENSG00000231808, HNRNPDL, ENSG00000283332, ENSG00000268107, SDCBP2, GPER1, CCNT1, ENSG00000112541, TIAM2, SLC9A3-OT1, PPIC, RAD54B, MGAT4A, ZNF547, ENSG00000258179,
RAB4A-AS1, ENSG00000267852, ZNF800, ZDHHC6, C1orf56, SLC9B1, SIRT7, PPAN, MRPL3, AC009152.1, IL4I1, GOLM2, RPL39, ZNF853, FNIP2, ADRB1, REXO2, POLE4, LINC03063, HIBADH, RPS15P1, LEF1-AS1, ACTN3, LINC00525, RNVU1-23,
ENSG00000279257, CCDC30, ENSG00000259709, SDR39U1, FPGT, TRMT44, SIGLEC6, CLDN23, SH3YL1, FOXRED2, SLCO2A1, TNS2-AS1, FAM131B-AS2, XYLT2, ENSG00000226435, AC132872.3, DOCK11, DISP2, ENSG00000239569, MYNN, C8orf82, MSI2, EMID1, ENSG00000248121, TEX264,
GHITM, DXO, TCEAL9, PTPN23, ADHFE1, RNF151, HNRNPMP1, PPP4R3B-DT, SPG21, AL358472.4, NOL8, RPL7, AGO1, FOLR3, KRT7-AS, DNAJA3, PSEN1, ENSG00000255050, C22orf39, FGFBP3-AS1, SESN1, CLINT1, CXCL2, LRP4-AS1, AC008897.2,
LINC00254, LOC107984643, MTBP, FRG1-DT, ENSG00000236456, AC133065.1, EEFSEC, MIR365BHG, MBTPS1, TFPT, HLA-DMA, COPS7A, ATXN3, ENSG00000279114, CDK5RAP1, AC090607.5, ZKSCAN5, RNU6-564P, EDARADD, SCX, ENSG00000247199, FBXO4, TADA2A, AC015911.2, TGOLN2,
PSMG2, PIM2, CCNO, ADRA1B, PNKD, CAAP1, ISG20L2, AC114271.1, ENSG00000259054, MGRN1, ENSG00000237004, DHODH, ENSG00000169084, MGAT1, ENSG00000231533, TRAF4, LYPD1, MIR4754, TUT4, HERPUD1, LGALS9, CCT3, RASAL2, SLC38A2, SLC15A2,
TSPAN16, PDHX, SENP7, VPS36, PKN1, ENSG00000272762, ENSG00000283234, GTF3C2-AS2, ENSG00000214900, BIRC3, CTBP1-DT, ATMIN, NFX1, CSNK1G2-AS1, ALDH3A2, CPSF3, INHBE, FGF14-AS2, UBIAD1, ZMYND12, CAPN8, ENSG00000277324, MGAT5, PKIG, ZNF441,
ENSG00000272894, ELL3, TSEN15, BCKDHB, CTNND1, ENSG00000223993, PTPDC1, RIN2, NLK, DAW1, ATG14, ELOVL2, ICAM4-AS1, MAPK1, ERH, LOC124900193, CSF3, ZKSCAN4, ICMT-DT, CACNA2D2, ARID4B, ACP2, MIR3155A, PYROXD2, SYN1,
SCGB1A1, ZNF30, ENSG00000230910, ABCA6, ENSG00000263307, PPP1R3B, CMTR1, TIMELESS, CT75, RN7SL442P, S100A3, SYT9-AS1, ENSG00000258957, NOL6, ENSG00000245904, GNPAT, AC002470.1, EDIL3, PLBD1, ENSG00000278020, RALY, TOR1A, ENSG00000278045, SMG8, HMGN5,
STAMBP, SLC35A3, ZNF598, CEBPA, PDE4D-AS1, LRRC61, UGT1A9, GPKOW, APOL1, ANKRD50, DKC1, ZNF280B, ALDH1A1, ANKRD26, IFT70B, ZNF721, ENSG00000212127, CTSF, FBXO28, DNAJB12, ST8SIA4, SNAP29, ALAD, CEP63, INPP5B,
AC092807.3, CNOT8, SNIP1, MIR193A, CPLANE1, MIR4642, SBDS, MRPS28, AC051619.6, ENSG00000279840, ENSG00000267002, H1-5, TRAF7, LINC01629, AC011462.3, RAB21, LINS1, RPF1, ZNF436, EGFLAM-AS2, CCDC97, TBCK, PDE5A, ATP11C, MAN1A1,
RASIP1, FANK1, VCAN, CD34, ENSG00000223485, PHLDB1, QDPR, TRADD, MEIS1-AS2, HRC, ENSG00000177337, MORC2-AS1, NAXE, MMRN2, CHURC1, EFR3B, HLA-C, DMTF1, LINC01140, DHX29, TLK1, ELMOD3, RNU7-25P, CYGB, RN7SL774P,
IGLV3-19, MIAT, KHSRP, UQCRBP2, RAB5A, MTHFD2L, ZNF771, NOXA1, TSEN54, ENSG00000229473, NHLH2, PARK7, SNN, C15orf40, AC009511.2, ST6GAL1, R3HDM4, ENSG00000280265, POLR3GL, SCD5, RNF13, FITM2, AL357314.1, LENG8-AS1, MEAK7,
USP25, ENSG00000224563, PIRAT1, SULT2B1, FNBP4, RAB31, WARS2-AS1, NOL4L, SIAH1, CNKSR2, ARL6IP6, UBE3D, MAGI1, STRADA, DOP1B, AC016745.2, ENSG00000234816, PTPN23-DT, VKORC1, GSEC, AC117386.2, LINC02908, SIRPA, ROCK2, BRD8,
AMD1, LRRTM2, PILRB, AL158071.4, ZKSCAN2, SLC68A1, AL023803.3, ZMAT2, UBE2T, DHTKD1, ZNF354C, RBM25, RFC2, AC105227.1, MIR4645, CERS2, TSR2, C9orf78, TMEM167A, SEMA3G, IFT20, PGAM1P5, SRPRA, SUV39H1, IP6K1,
C1orf50, TWSG1-DT, AC099811.1, AC005280.1, ENSG00000247735, AC073957.2, PPP1R12A-AS1, PRR13, ERRFI1, MAPK8IP1, AL158835.2, MIR548XHG, AC008608.2, GPR3, ANTKMT, ESCO1, SCRIB, PFN1, ZBTB2, NKAIN2, COX4I1, NYAP1, IMMP2L, TRPS1, C8orf58,
ZNF837, ENSG00000212541, JMJD4, ENSG00000270815, ZNF581, POGLUT1, REM1, ZNF346, AC008494.3, FBXO34-AS1, LAMP5-AS1, SPNS3, NAP1L1, CDK5, PISD, EPS8L1, CSF3R, SIDT1, POLH, NSL1, NDUFB2, KCNJ2, AC005154.3, VWDE, ENSG00000276784,
INO80, LITAF, PRRG4, ENSG00000259349, Z99774.1, ELAVL2, RHNO1, FADS3, AC068389.2, AC019131.1, PLEKHM1P1, TPM2, CPEB2, ITGAV, ADAMTS19, NCKAP1L, LINC01143, TEDC1, SENP1, SMG1P1, DNTTIP1, SLC39A10, ACVR2A, RAG2, PODNL1,
HNRNPU, BTD, ENSG00000215452, MREG, ENSG00000186301, RPUSD2, RNF125, ZC3H11A, B3GNT5, CGRRF1, TTC9-DT, IFT74, MMP15, NDUFA6-DT, PALM2AKAP2, IGHMBP2, IFI35, TXNDC11, ZC3HC1, IFT74-AS1, HSPG2, FBXO43, BBS5, LOC124903398, PPP1R3F,
CFAP68, FANCB, CARF, SYMPK, ZNF462, SNX27, MIR6813, AC006581.2, ENSG00000267334, MBTD1, PHC2, GCFC2, TFPI, COMMD7, MRPL30, AC008026.3, HAUS1, ENSG00000242337, CCDC82, TP53BP1, RAD54L, ENSG00000266673, UCK1, NASP, RAD51,
ENSG00000279988, LINC02756, PDE7B-AS1, DSC2, TXNL1, CALCOCO1, SEL1L3, UBXN11, RAN, ATG3, ENSG00000261884, ENSG00000272525, DNASE1, AC073389.1, MBNL3, EAF1, MIR3663, EWSAT1, TNFRSF9, TULP4, SKOR1-AS1, NEMP2, SMAD9, MYL4, SNHG10,
ENSG00000235159, ENSG00000183674, AC025287.2, ESRP2, ZNF483, C17orf67, TRBV8-1, COX5B, ENSG00000235354, MIR4767, ENSG00000237668, KIAA1614, KIAA1191, AC025752.1, PIK3CA-DT, RYR2, PATL1-DT, GMIP, SNRPA1-DT, ATP5F1AP3, LINC02757, TRAJ47, SLC1A3, LOC101927377, RNU6ATAC18P,
LINC03033, AC093523.1, DIP2A, ZNF207, LINC01914, ENSG00000259319, MELTF, CFAP73, RNF126, RMDN3, IRX5, CPED1, ENSG00000238290, NUP62, RAC3, AL591167.1, UBXN7, FAM120AOS, RUBCN, ZNF66, ATP6V1E1, LOC105378482, DDX1, PHLPP1, PLSCR2,
EPOR, MROH1, TNXB, PPP2R1A, ALG9, ATP5MGL, LYPD6, ENSG00000251079, TMEM198, SDCBP2-AS1, POLR1A, KAAG1, MTPN, ENSG00000258568, NPHP3, DRC2, ENSG00000257052, ANKRD27, BLOC1S5, HSPA4L, MPP3, WASF2, AL023806.1, NT5C, ERAL1,
MYCBPAP, DPAGT1, RN7SL288P, SYS1-DBNDD2, PRDM4, ENSG00000283189, ENSG00000215447, LAMTOR2, CSE1L, ANKRD35, GATA3, ENSG00000270876, ATXN1L, ASNSD1, RNA5SP478, AP003068.3, MRPS26, CDCP1, MAPKAPK3, WRAP73, AC012676.3, TBCA, RPS6KB1, SNAPC4, ENSG00000275157,
ZNF700, HEXA-AS1, MATCAP2, SMC2, NADK2, INTS2, ENSG00000232412, PLAU, PRPF40B, IL6R-AS1, ZNF892, TRPM3, BMF, ORC6, CD164, NRG4, ENSG00000249330, SMAD3, DACT3, RPP38-DT, ZDHHC12, NEK1, SNHG15, ENSG00000249494, ST7-OT4,
TMEM131L, ACVR2B, AC018521.3, GAL3ST4, PRDX5, ENSG00000205018, LOC100419701, RNU6-287P, PKIA, AC127024.3, RN7SKP57, AC006141.1, DNMT1, ENSG00000279259, SNHG32, POLR2H, PRDM1, H4C16, ADAT1, PTGS1, MGME1, HPCA, SORBS1, RN7SL513P, METTL4,
LOC127814295, RNU6-1108P, LIAS, RASSF4, OR10A3, ZNF223, ZBTB6, CCDC42, MTMR14, PHTF2, CPLX2, AC009133.4, ARHGEF28, KDM5D, SLC25A15, SH3BGR, RSL1D1, AC104695.4, EDN1, BLOC1S1, ENSG00000228825, ENSG00000260526, MTERF4, TDRKH-AS1, RPS5,
ZNF438, ARPIN-AP3S2, NR3C1, AC073314.1, FBRS, AP001046.1, SYVN1, LL0XNC01-250H12.3, TMEM255B, CXCL8, ASIC1, MRPS34, DGUOK, ZNF18, HDAC4, DDX55, CAPRIN2, TMBIM1, TMEM209, ENSG00000164393, FYN, DDX21, AL139424.1, MYO3A, DLX2,
ATP6V1G2-DDX39B, HS6ST1, TMEM138, ASTN2, ADRA1D, ZNF416, SP1, SOAT1, SHPK, GAREM1, TRPV2, ANKFY1, MPC1, NXN, UXT-AS1, MIR1915, SNORA40, FP565171.1, FDFT1, TIPE2, PEX3, PUSL1, PRKAB2, CEP128, RAB35,
ACO1, PRKG1, ENSG00000237590, ENSG00000279140, PIGF, H2BC16P, PABPC4, ERVE-5, PHETA1, GTSE1, FGL2, KLHDC2, ENSG00000234350, SRRM2, FTH1, TCF12, PBK, APLP2, GDF15, TOPORS, ENOX2, FNDC3A, PPA2, POLL, HSPB1,
RNA5SP146, MFF-DT, FAM86GP, PAXBP1, STX2, AC020978.4, ENSG00000276087, ENSG00000230140, LOC124907725, ANKRD20A5P, MC1R, ENSG00000272139, RDM1, MIR34C, SUB1, PSMC5, TAGAP-AS1, LINC02583, SHC1, PELP1-DT, ENSG00000235243, PDXK, PRKN, NOC4L, TFR2,
ARHGEF38, LOC100288637, SRSF6, CHMP4B, RIC8A, FERMT2, MIR141, ECHS1, SGK1, RAP1A, AC068724.1, ATP11A, AC245052.1, ENSG00000231304, ENSG00000238344, NUP210, CSRNP2, ITGB1BP1, CASC2, AC112187.3, ZNF585A, MAPK8IP3, NSMCE1-DT, CENPO, NAV3,
TAF5L, COPS5, TICRR, APTR, ENSG00000272662, SNAP47, TRD-AS1, NFATC3, ZDHHC21, RNA5SP180, ENSG00000267409, LOC100419318, C5orf63, ENSG00000243501, AL136982.7, CDH13, CARMIL2, CMTM7, ESPL1, UTP20, BCL2L12, RFX1, FBXO7, LOC105369147, PTRHD1,
BANF1, STX18-AS1, MIR762HG, PTTG1IP, NCOA6, LYRM1, FN3KRP, CCDC9, NDUFA9, TENT5C-DT, DOLK, AP3D1, SPRYD7, ZNF667, SRCAP, GPALPP1, ANKRD24, TRNAU1AP, EAPP, MIR181A2HG, KLHL36, PMF1, LINC01115, MCMDC2, ENSG00000269139,
PTPN20, ADAMTSL4, TMCC3, TSHZ3, PRMT6, ENSG00000130703, AC130371.2, MED27, RNF123, ENSG00000266050, ADAM19, GOPC, LZTFL1, CEP19, STARD5, BAG1, ATXN2, ZNF185, PATL2, AC000403.1, CYP39A1, MED26, HK2, SYT14, ENSG00000253445,
EYS, ZNF697, ADD1, KANSL1, ENSG00000211678, COL7A1, H4C11, AC005288.1, SLAIN1, ZPR1, PRR14L, COPG2, RPL8, ZNF599, AMZ2P1, UBE3A, RUNX1T1, KIAA0930, SMC1A, DSEL, ZNF221, RBMX2, CTSV, ENSG00000269706, SYNGR4,
ENSG00000203546, SUMO1, FAM13A, IGSF8, KRT15, ENSG00000248050, CIB1, TTC28-AS1, LAMTOR5-AS1, HADHB, NDUFB6, MAP3K13, TMEM161B-DT, AC004702.1, PABPC1, RPS10-NUDT3, SLC29A1, ENSG00000258752, BTBD8, CDK2, TGFB2, PCGF6, LINC-ROR, TRMT11, BPIFB5P,
RNU2-51P, EPN1, CRTC1, ALDH1L1, MED16, HID1, MFAP2, ZNF768, EDEM2, STUB1, KCNK4-CATSPERZ, NHERF1, SLC25A44, AGPAT3, ENSG00000226133, EFNB1, AC097532.2, MRGBP, TXNRD2, KCTD7, ENSG00000272081, EIF5A, PARP4, ZNF749, SUGT1P3,
MARVELD1, SPN, DPYSL3, LINC02168, MED6, SPOP, SDHD, UBE2D3, HERC3, ATL2, ENSG00000245694, RPL34P18, USP7, PRORP, NABP2, PDLIM1, MIR3667HG, AL132801.1, ARHGAP6, AC007834.1, ENSG00000236519, SEC13, ENSG00000235944, MED9, PIGH,
RFK, RBBP7, CCDC57, MIR4787, RBM28, AC019257.2, HISLA, ENSG00000255145, MIR6893, RNU6-841P, TSACC, NOS1AP, STARD9, GMDS, EPC2, LINC03234, ENSG00000259132, STK17B, AHRR, PURPL, AC023302.1, CHST3, GTF3C6, GIT2, KAT8,
ARID1B, ZNF429, RCOR1, CRELD2, OCSTAMP, ASB1, LINC01391, NECTIN2, ENSG00000200966, NUDT16, PDE1B, TMEM38A, CNOT4, FHL1P1, NUP35, CDC6, SH3PXD2A, HLA-DPB2, ALKBH5, SNRNP200, THUMPD1, CARD8, A4GALT, DYNLT3, ATL1,
PCYOX1L, MMP14, MRPL33, ENSG00000263958, GDF5, HSPA12B, TAF10, DPCD, MEX3C, ENSG00000251298, LOC124900306, RFT1, RHOQ, NTN4, STAT5A, AC145285.3, ANXA2R-AS1, FOXP1, CELSR1, RPS20P31, EFCAB11, RCSD1, AL049612.1, ZFAS1, ZNF271P,
DCXR, HACD3, ADAMTS9, ZNF10, ADCY2, AC025822.2, AC002310.4, SENP8, ENSG00000213904, LOC124900430, FAM241B, ENSG00000266950, SPATA6, GPRC5B, TANC1, CD46P1, NHP2, ZCCHC7, ZNF226, ISY1-RAB43, CHST7, GAMT, DALRD3, ENSG00000248884, FAM89A,
LINC01770, GPRASP2, ADGRB1, CDK6-AS1, ENDOV, ZNF583, RSAD2, ENSG00000253390, CNTNAP1, LINC03052, ENSG00000228956, MED25, JUN, ENSG00000236099, ZNF558, MXD3, PDSS2, UFSP1, TPI1, FGF8, ZNF322, COX16, IPO9-AS1, ULK2, OGDH,
MKNK2, AL512380.2, ENSG00000200084, SNORA17B, IGFBP3, BRWD3, RCN1, LINC00426, FBLIM1, TIAM1, BBOF1, ENSG00000269352, CTDP1-DT, GHRL, HHIPL2, TRPC4AP, CDK5R2, LOC105369728, ODAD4, LRIG2, ADGRL1-AS1, IL11RA, ENSG00000271698, LOC105370906, SSTR2,
KATNA1, NIPSNAP3B, SPOUT1, ENSG00000280194, LINC00968, NRL, LOC100533631, C22orf46P, AC026803.2, SYCP2L, TELO2, AC136475.4, AHSA2P, ENSG00000242162, MORC2, MTMR11, PFN2, hsa-mir-423, ENSG00000273998, BORCS7, TK2, ENSG00000275645, ENSG00000230477, EPCAM, AC096536.2,
ZNF263, NUCB2, DIRAS3, ZFAND2B, ADAR, KMO, CXorf58, MED12, HOXB5, CXXC5, LST1, SAAL1, PRPF38A, AC087190.2, CNPY3, ADORA2A-AS1, SRR, JPH3, HSD17B12, SOX15, SLC29A3, PIK3CD-AS2, ZWINT, CKLF-CMTM1, CACNA1G-AS1,
LINC01888, PPP2R2D, BMS1P4-AGAP5, GLRX, CAV1, GSK3B-DT, PRR29, EGOT, ENSG00000228146, ENSG00000255390, ZNRD2, DEAF1, PEX12, ENSG00000228958, AC008067.1, FARP1, GOLGB1, YWHAH, AC011468.5, TRAM2, BCAS4, MKRN2OS, IPCEF1, KAT14, EMG1,
AL354919.1, TNFRSF1B, GLYATL1-AS1, CIMAP1B, SARS2, NIPAL4, EFHC1, SLC60A1, TRAPPC6A, ENSG00000263620, MAGOHB, TUT7, SLC16A4, AL034397.2, ENSG00000259867, ENSG00000253819, MPV17, MRPS11, C6orf120, ZNF532, ENSG00000260650, CNST, UTP3, NFYB, NUP85,
CTDNEP1, NIFK-AS1, AC016831.1, TRAJ7, OPA3, UBAP2, LOC105371559, USP49, DCANP1, ENSG00000225416, FGF7, PURG, CAMK2B, FABP5, FBXW4, GOLGA8B, TRIM59, MAP7D1, ATP8B4, KHDRBS3, SEC61G, ABHD8, ENSG00000283010, TCF3, PTRH2,
GID8, MIR132, STT3B, MYEF2, CCDC126, ENSG00000227857, FBXW5, SPOCK1, ZNF426, EMC1-AS1, ARL2-SNX15, DNTTIP2, WDR27, ZGPAT, SMAP1, ZNF181, UBA52, THOC7, NOL11, AC026765.2, GMNC, MND1, SERHL2, ENSG00000253477, RCHY1,
LOC101928053, ENSG00000272822, SETBP1, RNF31, TEAD3, APCDD1L, PTPMT1, TCF4, AC104532.2, TTC5, GUSBP11, POU2F2, RGS11, PKP3, BLVRA, ANKRD11-AS3, AC004817.1, CRYGC, RNU5A-8P, ZBED11, POFUT4, ENSG00000279422, SNAPC5, MED18, CEP170,
HTR3B, H4C1, ZNF81, NUF2, NAA50P2, RABL3, AL392046.1, SLC12A2, CHN2, SLC43A2, PPIAP63, PLAC8, ZC3H13, SRRT, AC090617.1, AL139287.1, AMDHD1, CNTN5, LINC00659, AC079174.1, ENSG00000282206, ABCG2, ACTN1-DT, FBXL7, A1BG-AS1,
BCL11A, ZNF791, TOM1L1, KIAA1958, GRAMD2B, AL021707.6, NKAPL, EFHD1, SUCLG2, SLC35H1, NDRG4, AL160408.2, NRP1, DDIT4, LINC00877, MRPL20, ZSCAN22, GOLT1B, HEATR6, AL022313.2, RAB3IP-DT, PRKD3, PHF23, HES1, SPAG16,
MIR4747, CSNK2A2, DAAM2, IFNGR1, PAM16, SH3GLB1, PHC3, LINC02236, NUDCD1, SLEAR, LRGUK, CENPS-CORT, CPEB1, TIMM22, ENSG00000169093, ST8SIA6, LINC02043, RPF2, DHRS4, CENPN, ENSG00000277599, SAMD12, BZW1-AS1, ZNF79, C1orf52,
HSF1, ZNF787, EIF4ENIF1, ZCCHC2, AC095057.2, ENSG00000230658, E2F5, FKTN, LOC101927018, ENSG00000111850, CIRSR, PRMT5, MTRES1P1, KHNYN, BRD7, ENSG00000224505, NUDC, ENSG00000256263, BTBD19, GHET1, GLMN, PA2G4, BRAT1, DENND3-AS1, AC006450.1,
UFSP2, HPF1, RPAP1, LANCL1, KMT2B, ERCC1, Z95114.4, PDCD7, FOXN3-AS1, AK3, CFAP119, SHMT1, ZNF674, DDX23, AC137590.2, AC084125.1, PSAT1, FBXW2, SKIC3, RPS6P9, PPM1K, EXOSC9, SREK1, TRAPPC2L, TEX9,
RBM19, SNHG1, GREM2, CRYBG2, CCDC167, FXYD3, GNG12-AS1, SLC71A1, R3HDM1, ENSG00000259375, MIR4665, MAP2K2, CSRNP1, AP4S1, ZNF22, KLHL3, PIANP, ENSG00000226355, LINC01637, ZNF395, ZIC4, DUBR, ZBED5, AP004609.1, SLC50A1,
NHEJ1, HDHD5, RAD21-AS1, ATP2B1, ISG15, SNORD14D, AZIN2, ZNF397, NLRX1, EML2-AS1, PARP6, HDAC10, IBTK, ORC2, KLHL29, SLC40A1, PPP5C, RNF182, RNF20, TEAD1, ZBTB42, TM4SF1, AC010198.1, CX3CR1, MICOS13,
CENPK, LSG1, ENSG00000275294, E2F8, DGAT2-DT, DNAAF3, AL031848.2, THOC6, GPT2, COPZ2, SIGLEC12, RUNDC3A, ARVCF, KDM4D, XIST, ABCF1, TBC1D9, PRKCQ, RAD9B, ENSG00000272969, CXorf65, RPS15AP29, CUX1, FDXACB1, MTIF3,
DROSHA, CTTNBP2NL, PGRMC2, ENSG00000279539, LOXHD1, ZNF232, ZNF396, LDOC1, H2AC21, ENSG00000267173, INTS3, UBE2G1, RPS19, AOC1, ZNF69, EML4, ACLY, SETD3, ENSG00000259275, IFT54, DIRAS2, RFC5, AC100835.1, ENSG00000232663, SNAP91,
ENSG00000223799, AL355482.1, CA13, LINC02518, POLR2J, ENSG00000239445, ENSG00000271119, DTWD1, MIF4GD, ENSG00000267385, SCYL1, NT5C3A, CEND1, CCL23, JAK3, PMS2, LGALS8, CHD2, ELK1, PSKH1, ARMCX3, H4C12, TACR1, AC093248.1, NIBAN2,
CLCN7, CWC27, CFAP61, FMN1, ZMAT3, SULF2, IMPDH1, TCEANC2, RAET1E, ANO8, CDK1, MAP2K7, PLA2G4E-AS1, CSTF1, B9D2, ENSG00000100101, MIR6790, SRPX2, ZNF793-AS1, TNC, POMT1, AC016526.4, ENSG00000272933, ERCC2, PHRF1,
MST1, ENSG00000243167, RPS13, S100A13, STAB1, ENSG00000230630, ESRP1, MTX2, ENSG00000268957, SYK, RASL10A, AJUBA, IRF2, HELLS, TRBV7-3, MIR378D2HG, BCL6, CCDC88C-DT, DCTN5, FOXA3, TXNL4A, ENSG00000272741, SQLE-DT, AL354707.1, EID2B,
PIGM, DLL1, MGAT4B, AC073263.2, RSPRY1, EXOSC3, LOC105371899, NOAZFP, DPM2, AF213884.3, PGM3, MBIP, OIP5, SAP18, ADORA2B, AEBP1, LOC105371062, LY6S-AS1, BBS1, AC006238.1, MDM4, PIGW, FTSJ3, CD24, ALG2,
UCHL1-DT, AP3S1, PBX2, ELL, IRF2-DT, ENSG00000279430, ENSG00000260806, POGLUT3, ENSG00000266865, LARP1B, MAFG, ENSG00000258125, ARMC6, MBD1, VPS26A, PRKACB, TMLHE, MIR26B, SNORD42A, MESTIT1, LDHB, SUPT3H, RAB6A, AC079313.2, AC011840.3,
LEKR1, FAM204A, FAM110A, NEK8, NDUFAF6, AC133550.3, RNASEH2B, ENSG00000277782, TRIM6, S100B, AC025766.1, UCN2, TEKT4P3, ABALON, CORO1C, EIF1B, ENSG00000248227, DNAJC17, FAM187A, TMEM11, HOXB-AS4, IRF2BP2, CDADC1, ENPP2, ENSG00000265799,
TMEM266, NUMA1, NUDT7, QTMAN, PSMD7-DT, SEC23A, MED31, DARS2, AC068025.1, BTN2A3P, ENSG00000264148, SNX7, DLC1, SLC26A9, CANT1, SOD2, AC117944.1, AL033381.2, CBX2, L3MBTL1, FAM167B, RNU6-680P, GALNT6, TXK, RMC1,
ENSG00000280186, BOP1, ENSG00000233170, MIR5091, RNA5SP174, Metazoa_SRP, ENSG00000235044, PDCL, C11orf71, TASOR, PHOSPHO2, AC137630.3, LOC100419830, CFL1P1, SAR1A, AC022034.4, AC006449.6, CCT2, NR1D1, ERAP2, SYNJ1, MVP, CDC40, ENSG00000254842, NDUFC1,
AL035701.1, EFL1, PPIA, EMC1, ENSG00000269026, RBM48, DENND2A, CAMK4, ENSG00000228512, MKRN3, GPSM1, GPATCH2L, SPATA6L, RAPGEF6, PEDS1, KY, ENSG00000279660, CFAP57, AC016700.3, ENSG00000225205, OLFML2B, PHF20, ZNF385B, PIGP, PINK1,
NEK4P2, MRPL44, SESN2, ENSG00000274346, RRAGC, MAP2K1, ENSG00000230526, ARF4, ENSG00000250600, SURF1, MYSM1, DRC10, NDUFAF3, RDH14, SLC30A4, PNMA1, TSPAN1, PET117, ENSG00000229401, ZBTB11-AS1, PPFIA3, RN7SL775P, NRG2, MTA2, RGL3,
APBB2, NACA, TINF2, SEC24B-AS1, VRK3, HEY1, KDM5B, CENPL, PAX6, CCDC88A, AC013565.3, CACYBP, AC005381.1, RELCH, ENSG00000201715, ENSG00000223509, OR56A5, MICB, BCAN-AS2, APOBEC3H, COPE, MEIS2, TMA7, AC068831.6, LOC124901405,
MIR3666, AC051649.1, ATP8A2, STARD7, LINC02535, CBX6, XYLB, ABCF3, DNA2, RAB11B, TM9SF1, ZNF468, RNVU1-31, CYC1, LARGE2, HMGB2, TCP1, LHX2-AS1, ITSN1, LOC124905258, ENSG00000230980, PRMT2IP, AL133445.2, CCNG2, ENSG00000223653,
TALDO1, FAM133GP, WDR73, LRRTM4, RBM5, RPS20P28, AC079305.1, OSTC, RADX, STPG2, DENND5A, OASL2P, LOC100288416, ZNF736, ACADM, HACD1, TFCP2, CYB561, AC103740.2, MATR3, AC104758.2, SLC30A5, TUBGCP6, ANKRD23, ITGA2,
SLC67A1-AS, MBNL1-AS1, BRPF1, ENSG00000235151, ARHGEF2, PBX1-AS1, TMEM53, SUPT16H, ARNT2-DT, RLIM, HESX1, GNAL, AC084262.1, CCSAP, HSPB9, ENSG00000234928, ARIH2OS, RIPK2, ENSG00000267047, SRP14, DBNDD2, WASL, PPP1R27, LINC01638, LINC01116,
PHLPP2, ENSG00000234311, ANKRD31, NR1I2, MAML2, MIR3178, NPTX2, LOC107985101, LOC101929609, AL358933.1, MAVS, IFT122, SPATA13-AS1, AC090970.2, CPPED1, PSMC1, ZDHHC24, PPIB, DNAH11, ENSG00000217801, HTR7, UHRF1, CHCHD7, LGALS12, USP46-DT,
AC006116.9, PLD4, WDR20, ARHGEF3, LOC105369167, LCOR, AC026780.1, RBM23, NDUFS7, MIS18BP1, IKZF5, MIR760, ENSG00000251461, USP30, CD99P1, TMX2, AP003550.1, SSBP4, RIMOC1, PAFAH1B1, ZMIZ2, ZBTB43, SSX2IP, ENSG00000276528, CAMKK2,
AC068473.5, SCN9A, GSTM3, TPRKB, THAP12, AC008063.2, COLEC11, NCAM1-AS2, DBP, TSPO, CCT6P3, PSME2, MAP1S, PDGFRB, AC110769.2, MKLN1-AS, ENSG00000227803, ENSG00000224128, TM4SF1-AS1, ITGB2, RXRA, ZNF775, IL6-AS1, HLTF, GTF2E2,
CEACAM4, SLBP, HOXB6, DSTN, CRMP1, PLXDC1, FAM3C, MIR3199-2, AC127496.5, KCTD5, PLCG1-AS1, STPG1, TRIM47, PXMP2, ADNP-AS1, FAM151B, PKD2L2, HELT, C9orf163, LINC00852, RPL17P41, PELO, RN7SL30P, ELAC2, SLC4A11,
RDX, LAP3, MIR5188, PPP2R5C, CHRNB1, KCNC4, ZNF324B, CCDC91, MRPS22, UTP23, NECAB1, PDF, CHAC2, AL354919.2, TAFA2, NTM, ENSG00000274864, AGBL5-AS1, SOX30, TULP2, ENSG00000271538, ENSG00000264187, PRSS30P, AP001062.1, PRPF3,
MIR933, FBXO32, ERCC6L, AL662791.1, H2BC12, USP15, DZIP3, SP140, TMEM260, HHEX, AC080129.1, CTU1, ATP6V0E2-AS1, PPP1R9B, SPRING1, TGFBI, TMEM156, KLF13, LOC105372558, TMEM154, PES1, LEPROTL1, NUP93-DT, GAS6-DT, LINC02777,
GABPB1, HK3, STAG1-DT, CEP70, GRHL2, ENSG00000247324, ZBTB49, MIER1, ZNF668, UBR5, MRPL32, CIB3, EMC8, RHBDD1, POLR3E, CRACD, ZNF701, THTPA, BMPR1B, CCDC66, TSGA10, SNORA9, WDR89, ITGB2-AS1, IRS1,
SDHAP2, CHD9, ENSG00000267325, UGT3A2, ANKHD1, CDK2AP2, EIF5A2, PPP1R7, TUBA1C, PIK3AP1, NUP88, PM20D2, AC092171.4, AC055811.3, POLE2, SATB1, ERLN, LOC112268136, GALNT10, CLEC16A, CHEK2, CCNF, RPL15P11, FERMT3, ENSG00000279584,
ACSL3, MOSPD1, HINFP, ASRGL1, ABCE1, KCNC4-DT, BTF3, RBSN, MIR4655, MRPS18B, TIMM17A, NICN1, ATP13A2, UBAP1, COX17, TNRC18, MT-ND2, CRPPA-AS1, GPSM2, RTF2, EMC2, TSLP, CD79A, CD300LG, BUB1B,
ENSG00000268149, PRADC1, LINC01089, JDP2, ERO1B, ATF7, SPAG1, PSMD14, AC096992.2, KDM5A, KIAA0513, DIABLO, SDHAF2, ENSG00000171570, ZBTB11, KANSL1-AS1, GAS1, ZNF317, LLPH, ABCC5, PYCR1, WDR43, INPP5F, CLPX, ENSG00000266202,
ENSG00000273341, LRRCC1, TCP11L1, ENSG00000260031, CPLANE2, ENSG00000228322, ZNF217, UFL1, ZBED4, RF02164, MEIS1, ZNF316, ANAPC2, ENSG00000227014, LONP1, PLSCR4, LTBP4, MAPK6, DCAF17, PAQR8, SLC2A6, TTLL3, SNX5, PIK3CG, LY6G5B,
TCEAL1, GPR157, UEVLD, AC108134.3, PDK1, BTNL12P, ENSG00000267740, TECPR2, PPP6C, AL157904.1, HIGD1A, AC243960.1, CCDC74A, DYNC1H1, CFAP99, B3GALNT2, AC013553.3, LOC105376060, CCDC34, ZNF623, CHID1, ABCA3, CCDC24, CIB2, KHDRBS1,
SLC24A1, ENSG00000279940, GTPBP4, OSER1-DT, NECAP1, ADGRF5, ENSG00000256248, SNHG21, TAF7, AL136172.1, MIR3180-4, MCU, GTF3C5, DRC11, RASSF6, ENSG00000258384, AC104113.1, AGFG2, UTP25, FBXO2, GHDC, RBM26-AS1, ULK3, ENSG00000269473, ENSG00000249307,
TLE5, AC011498.6, GLI2, ENSG00000269961, AC005899.8, AP006621.4, LIPT1, ENSG00000281613, SNRPC, GIPR, LOC124903956, CNDP2, PLAG1, SARNP, TMTC3, SKIC2, FBXL12, HPS6, ENSG00000229766, ALG1, AC021016.2, ENSG00000264538, FAM66B, LINC01215, FGF6,
METTL15, N4BP2, ENSG00000186854, CNOT10, NFRKB, PSD4, ENSG00000233547, ATP6V0A1, MEAF6, THAP4, MRPL42, ATP23, ATP13A1, MAP2, MYCBP2, AC011753.2, SMTN, CAPN7, JOSD1, EZH2, CD276, ZNF777, ZNF8-DT, LINC01117, LINC02321,
MIATNB, TARS3, UPRT, MIR4513, SNRNP35, SHC3, ENSG00000250330, SVBP, FAM168B, VPS16, P2RX6, IPO4, SCGB2B2, MAP1LC3B2, AC007405.2, CCNB1IP1, B3GALT9, ORC1, FXYD6, ATP6V0A4, MACIR, AC138393.3, CEP83, NUDT13, MIR589,
PLTP, PPFIA1, LRRC1, ENSG00000235042, ENSG00000267799, ENSG00000263627, PAX1, DTNB, B3GNT2, RBMS3, MYL12-AS1, VAMP2, ENSG00000273331, RIPOR3-AS1, SH3TC2-DT, RNU6-299P, C19orf33, DLG1-AS1, CENPBD1P, NFYA, ZKSCAN7, PARN, MRPS30, SALL4, RAMAC,
ENSG00000256566, SLC41A2, ENSG00000254010, AL157373.2, ELK3, SUSD1, HLCS-AS1, KLF11, ZNF621, RERG, ENSG00000280453, DDX11L17, GGNBP2, RHBDD2, G2E3, SMAD2, PLXNB2, ENSG00000188223, SPACA5, USP34, SLC12A2-DT, ENSG00000241990, TNFRSF1A, RAB11FIP1, AC011676.4,
ENSG00000225850, GNA15-DT, STAM2, ERCC3, RNF216, FZD5, SSH3, TSKU-AS1, FCHO1, AC004584.3, CCN4, TMEM140, UBR4, KCNH2, ARPC5L, WDR76, DNAL1, AKT1S1, MAST2, CEP112, ENSG00000266933, ABHD5, BCAS2, RHOT2, SNORD26,
AC018680.1, DHRS4-AS1, AC008655.2, ARHGAP23, USP20, ATP5MJ, PHF2, GATA6, ANKDD1A, PLD3, RGS17, AC136475.5, ABCB9, PLEKHA2, LINC01547, AC073046.1, DET1, RNF26, GPATCH8, AC023128.1, TPGS2, ATP2B4, MYEOV, ENSG00000269307, FZD1,
AC044839.2, MIR3680-2, NANOS3, ENSG00000251445, PAN2, ENSG00000260282, C14orf132, SAP30-DT, AF127577.3, AC004156.1, AHCYL1, SLCO3A1, LINC00881, PPP5D1P, C11orf68, SCML2, GRIA3, MIR1915HG, KCNJ16, SHISAL2B, LOC101928924, PPARGC1A, ENSG00000261575, LEO1, ELOA-AS1,
ENSG00000277072, CRIM1, ARMH1, OIP5-AS1, NDUFB4, ENSG00000269580, SNHG31, ZNF383, IPO9, CPSF1, HIRIP3, ENSG00000254854, PFKP, MIR23A, NR1H2, EXD3, LOC101929566, AC004528.2, TRAPPC3, COPA, LURAP1L-AS1, TCF19, PRLR, TMPO, AC110285.6,
LINC02482, HDAC9, MATK, ZEB1-AS1, HPSE2, SH3BGRL, MED13, LINC02112, WIPF1, ENSG00000269403, APOBR, NBEAL2, PRDX6, SLC15A4, RALBP1, MIR4729, AC090527.3, AL583722.1, ENSG00000226747, SKAP1, SH3GL1, ENSG00000163156, LOC124903031, BICD1-AS1, ENSG00000233723
